Organism: Homo sapiens
Source: IntOGen compendium of mutational cancer drivers

Drivers (1):
- SMARCB1 (SWI/SNF related BAF chromatin remodeling complex subunit B1): loss of function, (29% of 17 samples, PEDCBIOP_WXS_ATRT_PRY)

Gene list: Driver genes in ATRT
Parent terms: is a Cancer driver genes, all tumour types
